# Uterine sarcoma

Organism: Homo sapiens
Source: Enrichr library Rare Diseases GeneRIF Gene Lists
Set type: genes associated with a disease
Resource: https://www.ncbi.nlm.nih.gov/gene/about-generif

Genes (174):
SRC, CDKN2A, AXL, TLR2, TUBB3, IMP3, STAT5A, XRCC2, PGR, ASPSCR1, EZH2, VTCN1, HLA-DRB1, ATRX, TP53, MCAM, MDM4, PGRMC1, MIR1-2, PPARG, FGFR2, ACKR3, ZC3H7B, KMT2D, CLDN3,
RELA, THRB, FSCN1, PODXL, CDH1, GREM1, MED12, S100A11, SMARCA2, TOP2A, EWSR1, CD68, COL2A1, RPS6, NRAS, ESR2, FGF2, CTAG1B, TYRO3, NAV2, H1-5, NACC1, IGF2BP3, TOP1, CEBPB,
SOX9, MIR221, BRCA1, YWHAH, LGALS3, CFL2, MIRLET7A1, PAX8, CD163, ESR1, LRP1, WT1, WNT5A, POSTN, PPP2R1A, BIRC5, MMP2, HMGA2, EGFR, GATA3, CCND1, GRPR, TACSTD2, MALAT1, PIK3CA,
CTNNB1, HMMR, SPI1, ANO1, LGALS1, MKI67, KRAS, TERT, PRUNE2, MMP9, FZD1, GRN, MYOCD, GAS6, MTOR, ABCB1, ZBTB16, PCNA, RCN1, BMP2, PCA3, FBXW7, ROR2, HSP90B1, LANCL2,
ERBB2, PPM1D, GGT1, TFE3, SUZ12, IFITM1, MSH6, CXCR3, CRKL, EP300, KIT, PTGS2, CD82, MUC1, FOXA2, RB1, APEX1, FERMT2, NCAM1, MSH2, TLR9, PRKCD, RBP1, YWHAE, MDM2,
BCL2, EZHIP, MAPK1, CD38, CLDN4, FH, ABCC1, DICER1, SOX4, ILK, TLR3, PLK1, PSMB9, TNFRSF21, AKT1, PLD1, BCOR, MIR200C, CALD1, CD274, NPM1, CSF1, MVP, TLR4, NTS,
CCND2, SNAI2, BSG, JAZF1, DAPK1, RACGAP1, AGTR2, HMGA1, FOLR1, MAGEA4, STMN1, MLH1, MIR1-1, H2BC21, CXCL11, MBTD1, CD44, PMS2, H2AC20, PLAU, ENG, GDF15, SATB2, PHF1
